Plasmodium falciparum TAK 9: curated Gene Ontology annotations
Source: UniProt-GOA
Evidence codes: ISS sequence or structural similarity

plasma membrane (cellular component, GO:0005886)
- MSP2 (Merozoite surface protein 2): located in, ISS
